Gene set: EIF4E3
Species: Homo sapiens
Database: Harmonizome dataset Pathway Commons Protein-Protein Interactions
Description: eukaryotic translation initiation factor 4E family member 3. EIF4E3 belongs to the EIF4E family of translational initiation factors that interact with the 5-prime cap structure of mRNA and recruit mRNA to the ribosome (Joshi et al., 2004 [PubMed 15153109]).[supplied by OMIM, Mar 2008] (NCBI Entrez Gene Database, 317649)
Link: http://www.ncbi.nlm.nih.gov/gene/317649
Set type: interacting protein
Association: protein-protein associations from low-throughput or high-throughput protein-protein interaction data
Measurement: association by data aggregation

Genes (22):
MAPK1, EZR, RPL10A, RPS10, DCC, EIF2B4, RPL13, EIF2B2, EIF5A2, RPS24, ELAVL1, EIF2B1, RPL23, RPL28, EIF2S2, EIF2S3, RPL38, NTN1, RPL5, PTK2, RPS13, EIF3E
